Organism: Homo sapiens
Source: Harmonizome dataset GeneRIF Biological Term Annotations
Set type: biological term
Association: gene-biological term associations from literature-supported statements describing functions of genes
Measurement: association by literature curation

Genes (8):
HMOX1 MIR146A NFKB1 OSBPL9 PCSK9 PPARG TLR4 TNC

Gene list: oxldlstimulated
